# protein-phosphatidylethanolamide deconjugating activity

Organism: Drosophila melanogaster
Source: Gene Ontology annotations
Aspect: molecular function
Evidence codes: IBA biological aspect of ancestor; IEA electronic annotation; ISS sequence or structural similarity

Catalysis of the reaction: [protein]-C-terminal L-amino acid-glycyl-phosphatidylethanolamide + H2O = [protein]-C-terminal L-amino acid-glycine + a 1,2-diacyl-sn-glycero-3-phosphoethanolamine. An example of this reaction is the removal of ATG8 from membranes to which it is covalently linked to a phosphatidylethanolamid via its terminal glycine residue.

Genes annotated directly (2):
- Atg4a (Autophagy-related 4a): enables, IEA; IBA; ISS PMID:11810238
- Atg4b (Autophagy-related 4b): enables, IEA; IBA; ISS PMID:11810238

Identifier: GO:0019786
Synonyms: Atg8-specific protease activity
Parent terms: is a hydrolase activity; is a catalytic activity, acting on a protein
